ARFIP1 (Homo sapiens): relations recorded in MSigDB transcription factor motif sets

ARFIP1 has its expression controlled by ELK1; FOXO3; FOXO4; NF1; PAX4; PITX2; SP1.